Phenotype: twisted pharynx
Species: Caenorhabditis elegans
Database: WormBase phenotype annotations
Description: The growth of pharyngeal components occurs in a radial fashion around the longitudinal axis of the worm as demonstrated by bent radial contractile arrays within the pharyngeal muscle cells. The defect is more pronounced as development progresses resulting in a more obvious twisting phenotype. Depending on the allele, the twist can be right-handed or left-handed
Identifier: WBPhenotype:0001920
Parent terms: is a pharyngeal development variant

Genes whose perturbation gives this phenotype (5):
- sax-7 (Fibronectin type-III domain-containing protein;Neuroglian): (RNAi) WBPaper00037071
- dig-1 (Mesocentin): (allele) WB:WBVar00090123; (RNAi) WBPaper00037071
- mig-6 (Papilin): (allele) WBPaper00037071
- unc-52 (Basement membrane proteoglycan;Basement membrane-specific heparan sulfate proteoglycan core protein;Ig-like domain-containing protein): (RNAi) WBPaper00037071
- mig-4: (allele) WB:WBVar00241519
